Organism: Homo sapiens
Source: Probes & Drugs

Targets (5):
- AMPC: biochemical pActivity 4.0
- CYP1A2 (cytochrome P450 family 1 subfamily A member 2): biochemical pActivity 5.4
- CYP2D6 (cytochrome P450 family 2 subfamily D member 6 (gene/pseudogene)): biochemical pActivity 5.0
- CYP3A4 (cytochrome P450 family 3 subfamily A member 4): biochemical pActivity 4.9
- FBXO3 (F-box protein 3): biochemical pActivity 4.75

Compound: S-Ondansetron
